Transcription factor: ZNF831 (zinc finger protein 831)
Species: Homo sapiens
Database: ChEA3 tissue library, retina
Content: genes co-expressed with the factor in samples of this tissue

Co-expressed genes (300):
RP3-363L9.1, RP11-448K10.1, OAS1, IGHV1OR15-4, RP11-361C13.1, RP6-149D17.1, KRT16P1, SOX17, SEC14L4, GDA, SLC12A3, ART1, POU2AF2, AC007326.1, MAGEA3, CCN5, PZP, ABCC2, TMPRSS3, RP11-775A1.2, CTC-295J13.3, CPS1, HOXA13, CT83, HOXC11,
ALPI, ALPG, C11orf86, MAGEB2, HOXA11, RPS24P17, FGL1, RP11-599B13.9, ALPP, PAGE1, MISP, PRSS21, S100P, FOXN1, RP11-718M20.5, MAGEB6, AKAP8P1, BST2, PCSK9, SPINK6, PSCA, RAP2CP1, RP11-470B22.1, LGALS9B, TLX3,
HOXA10-HOXA9, MAGEA6, RP11-471M2.4, MAGEA9, MRPS35P3, PNKDP1, HOXA10, RP1-142F18.2, RP3-406C18.1, SLC25A24P1, PTGES, RP11-762N20.1, EIF1P4, HOXC13, RP11-736N17.9, RP11-748H22.1, OSBPL5, AC006130.4, HOXC10, PZP2P, CTD-2139B15.1, KCNK15, GABRE, AL022344.2, PDE1A,
DUSP9, AC092570.1, TESC, H2AC19, AC087762.1, NPY4R2, MYPN, TPT1P12, FOXI1, LY6K, DNMT3L, PRAC2, IGFL1P1, IMPA2, PKP3, PTMAP4, EPPK1, CD24P2, OTULINL, RPL18P13, RP11-313M3.1, PRR23A, TARS2, TNFSF9, RRM1,
MAGEB17, MSLNL, MCRIP2P1, NXPE2, ZFHX3, NANOGP6, CH17-38B12.4, SSU72P6, GLP2R, CTB-159G17.4, H3C15, H3C14, EVPLL, PRDM15, ECEL1P2, CA5B, EPGN, NPY4R, RP11-354B3.1, RNF182, RNY4P13, FNDC3CP, ENPP7, RP11-144G6.13, S100A4,
ASS1P1, MTND3P1, RP11-666O2.4, H3C13, CFD, STUM, CLDN7, HOXC5, ECEL1P1, LHX6, RP11-472G23.3, RPL9P16, SAPCD2P3, GKN2, MYZAP, RP1-85D24.1, MTARC1, SALL4, RP11-810P12.1, MSLN, AC016577.1, OR52K1, TMEM238, HMGN1P16, RP1-169K13.3,
SYT12, FZD10, RCBTB2P1, H4C9, AMMECR1LP1, OR4K7P, NPR1, RP11-460N20.3, ANXA8, ATP5MC1P6, AC019206.1, AVPI1, NBPF4, EN2, ALPK2, TPTE, RHOV, MFSD12, STS, SSU72L4, SLC7A5P2, SNX18P2, SNRPCP5, AGFG2, SLC43A3,
C19orf33, SAXO1, TEKTIP1, RP11-589M2.1, CDYL2, RP1-4G17.5, CTD-3222D19.2, PASD1, OR13K1P, FBLN1, CREB3L3, CD70, MAGEA1, MED28P7, RP11-552E4.3, RP11-686D22.10, AC009133.22, CTD-2521M24.13, RNF223, TRPC2, GRAPL, CARD10, AP000936.5, OR51R1P, RPL29P25,
ECEL1P3, H3P38, PDCD6, H3C10, CARD6, GJB3, SACK1A, HOXA6, ERICH4, HPDL, CYP2A7, CYP4F2, PABPC1P9, RPS12P27, OR7A15P, OR2V1, RP11-285M22.2, RP11-593F5.1, IGLV3-17, ABC7-481722F1.1, PRAMEF8, AC073465.2, AC005255.6, RP11-529I21.2, RP11-1006G14.5,
TAS2R62P, OR11M1P, OR1S1, RP11-93B21.1, RP11-419M24.2, IGHV3-38, OR7E8P, OR4A50P, OR10C1, MTNR1B, OR5M6P, RP11-564H18.1, CTD-2060F24.1, IL25, AC004866.3, OR4A17P, KRT73, BTF3L4P4, OR2AP1, OR1M1, CDY19P, RP4-799G3.2, OR4X2, ACE3P, IGHV3-76,
OR10D5P, OR5W1P, RBMY1F, H2AC12, KIR2DL2, OR7A11P, EEF1DP6, OR11H5P, RP11-93H10.1, PRAMEF10, CDY12P, CDY13P, OR5AP2, RP11-960H2.2, RP11-740C1.2, AK6P2, RP11-158D2.1, RP11-646E18.3, RP11-137P24.5, CTD-2343P13.1, TFRC, KRTAP20-3, PHKBP2, MAGEB16, IGLV3-16,
USP17L23, KRTAP23-1, RP11-506B6.5, WASF5P, CHIAP1, PRAMEF15, FAM166AP7, TOMM22P3, OR2J2, OR10R2, CTD-3187F8.15, RP11-6B19.3, RP11-719L21.1, OR5M5P, IGHV3-79, RPL23P10, KRTAP16-1, AC006335.10, RP1-269O5.3, OR2H1, STAT5A, LINC02914, PANX3, MTCO3P20, CTD-3020H12.3
